Organism: Macaca mulatta
Source: Gene Ontology annotations
Aspect: biological process
Evidence codes: IEA electronic annotation

Genes annotated directly (1):
- TAF10 (TATA-box binding protein associated factor 10): involved in, IEA

GO term: lateral mesodermal cell differentiation
The process in which a relatively unspecialized cell acquires the specialized features of a lateral mesoderm cell.
Identifier: GO:0048371
Synonyms: lateral mesoderm cell differentiation; lateral plate mesoderm cell differentiation; lateral plate mesodermal cell differentiation
Parent terms: is a mesodermal cell differentiation; part of lateral mesoderm formation
